Bone marrow_CT2_promyelocyte
Homo sapiens, Harmonizome dataset HuBMAP ASCT+B Annotations

Link: http://purl.obolibrary.org/obo/CL_0000836
Set type: cell type
Association: gene-cell type associations from curated genetic association studies
Measurement: association by various assays and literature curation

Genes (12):
- ANPEP (alanyl aminopeptidase, membrane)
- AZU1 (azurocidin 1)
- CEACAM8 (CEA cell adhesion molecule 8)
- CR1 (complement C3b/C4b receptor 1 (Knops blood group))
- CTSG (cathepsin G)
- ELANE (elastase, neutrophil expressed)
- FCGR1A (Fc gamma receptor Ia)
- FUT4 (fucosyltransferase 4)
- MPO (myeloperoxidase)
- PLAUR (plasminogen activator, urokinase receptor)
- PRTN3 (proteinase 3)
- SPN (sialophorin)
